Phenotype: decreased mature 25S rRNA level
Species: Schizosaccharomyces pombe
Database: PomBase single-locus phenotype annotations
Description: A cell phenotype observed in the vegetative growth phase of the life cycle in which the amount of the mature 25S rRNA measured in a cell is lower than normal.
Identifier: FYPO:0001137
Synonyms: decreased mature 25S rRNA level during vegetative growth; decreased mature 25S rRNA transcript level; reduced mature 25S rRNA level
Parent terms: is a decreased RNA level during vegetative growth; is a altered rRNA or precursor level

Genes whose perturbation gives this phenotype (4):
- ani1 (FKBP-type peptidyl-prolyl cis-trans isomerase): ani1delta (deletion, transcript expression level) PMID:36423630
- mdn1 (midasin): mdn1-ts26 (amino_acid_mutation, Not assayed or wild type, transcript expression level) PMID:27667686
- grc3 (polynucleotide kinase Grc3): grc3-7 (unknown, Not assayed or wild type, Northern assay) PMID:21385875
- grn1 (GTPase Grn1): grn1delta (deletion, cell growth assay) PMID:16251348
